Organism: Homo sapiens
Source: miEAA, miRPathDB Reactome mature

microRNAs (12):
hsa-miR-3977 hsa-miR-8068 hsa-miR-6510-5p hsa-miR-346 hsa-miR-16-5p hsa-miR-410-3p hsa-miR-1297 hsa-miR-4465 hsa-miR-3138 hsa-miR-6505-5p hsa-miR-135b-5p hsa-miR-4272

microRNA set: Truncations of AMER1 destabilize the destruction complex
